# mmu05221 Acute myeloid leukemia

Organism: Mus musculus
Source: miEAA, miRWalk Pathways mature

microRNAs (49):
- mmu-let-7b-5p
- mmu-let-7c-5p
- mmu-mir-100
- mmu-miR-101a-3p
- mmu-miR-106a-5p
- mmu-miR-106b-5p
- mmu-miR-122-5p
- mmu-miR-124-3p
- mmu-miR-126a-3p
- mmu-miR-126a-5p
- mmu-miR-136-5p
- mmu-mir-137
- mmu-miR-149-5p
- mmu-miR-155-5p
- mmu-miR-15a-5p
- mmu-miR-16-5p
- mmu-miR-17-5p
- mmu-miR-181a-5p
- mmu-miR-18a-5p
- mmu-miR-195a-5p
- mmu-miR-199a-3p
- mmu-miR-19b-3p
- mmu-miR-20a-5p
- mmu-miR-210-3p
- mmu-miR-221-3p
- mmu-miR-222-3p
- mmu-miR-223-3p
- mmu-miR-24-3p
- mmu-miR-26a-5p
- mmu-miR-26b-5p
- mmu-miR-27a-3p
- mmu-miR-27b-3p
- mmu-miR-297a-5p
- mmu-mir-29a
- mmu-miR-30c-5p
- mmu-miR-30e-5p
- mmu-miR-324-3p
- mmu-miR-340-5p
- mmu-miR-362-5p
- mmu-miR-425-5p
- mmu-miR-449a-5p
- mmu-miR-451a
- mmu-miR-466h-5p
- mmu-miR-494-3p
- mmu-miR-709
- mmu-miR-758-3p
- mmu-miR-7b-5p
- mmu-miR-9-5p
- mmu-miR-93-5p
